# reticular dysgenesis

Organism: Danio rerio
Source: Alliance of Genome Resources disease annotations
Evidence codes: IEA electronic annotation; TAS traceable author statement

A severe combined immunodeficiency that is the most severe form of SCID and has material basis in mutations in the gene encoding mitochondrial adenylate kinase 2. It is characterized by congenital agranulocytosis, lymphopenia, and lymphoid and thymic hypoplasia with absent cellular and humoral immunity functions.

Associated genes (1):
- ak2 (adenylate kinase 2): implicated, TAS (hg16) PMID:26150473; TAS (hg16) PMID:31727854; TAS (hg14) PMID:26150473; 2 more | implicated via orthology, IEA based on AK2 (Hsa)

Identifier: DOID:0060020
Synonyms: aleukocytosis; congenital aleukia; De Vaal disease; DeVaal disease; Hematopoietic Hypoplasia, Generalized; immunoerythromyeloid hypoplasia
Parent terms: is a autosomal recessive disease; is a leukopenia; is a severe combined immunodeficiency
